Organism: Homo sapiens
Source: Harmonizome dataset Sanger Dependency Map Cancer Cell Line Proteomics
Set type: cell line
Association: gene-cell line associations by differential expression of genes across cell lines
Measurement: protein expression by mass spectrometry

Higher abundance (100):
ADGB, ARHGAP30, BRD4, C11orf98, C19orf53, C1D, C20orf204, CADM4, CCDC81, CDK18, CELF1, CMSS1, CTDSPL2, DARS2, DDX41, DHODH, DIDO1, DIMT1, DNTTIP2, DPM3, EFTUD2, EIF6, EXOSC1, EXOSC10, EXOSC2,
EXOSC4, EXOSC5, EXOSC6, EXOSC7, EXOSC8, EXOSC9, FAM184B, FTSJ3, FUBP3, GEMIN8, GPATCH4, HACL1, IK, IMPA2, INIP, ISG15, ISY1, KHDRBS1, KHK, LIN28A, LOC101929355, MAGEA4, MAP4K4, MED10, MED12,
MED17, MED9, MFAP1, MPHOSPH6, MRGBP, MTFR1L, MYBBP1A, NACC1, NOC2L, NOC3L, NOP14, NSMCE4A, PNO1, PPHLN1, PPP1CC, PRPF3, PRPF31, PRPF38A, PRPF4, PRPF6, RAVER1, RBM10, RBM39, RHOT2, RPL10A,
RPL13, RPL24, RPL27A, RPL6, RPL7, RRP12, SART1, SF3B1, SF3B2, SF3B3, SLTM, SMU1, SNRNP200, SNRPA1, SOX5, SSRP1, SURF6, TCOF1, TIAL1, TMX4, U2AF2, USP28, WDR18, WDR36, ZMYND8

Lower abundance (100):
PPIG, HAUS4, SDC4, SDK1, RANBP6, QNG1, ELP2, MICU1, HSF1, SLC7A3, RASAL2, CDC42EP4, CSNK2A1, DPH5, ECHDC1, HERC1, MSRB2, VPS51, PPP6R1, PAX3, JUP, DTNBP1, TOM1, SCRN2, ARIH1,
ZNF428, FDX1, JPH2, SLC67A1, SIRT2, MED28, ATF2, TMSB4X, CUL4B, MTPAP, COL6A3, C17orf75, CEP44, GORASP2, LPGAT1, ARMCX2, TUBB2A, CDCA2, NCAPG2, PRPSAP1, ADAMTS12, SDF2L1, PPP6C, PANK4, RBM5,
PRX, APLP2, TPMT, GATC, HMGN1, PPP1R12BP1, ING1, GAN, STRBP, UBN1, RABIF, NFU1, PYGO2, AGO2, SLC30A1, OS9, SP3, IRGQ, AKAP13, DYNC1I2, CDC42BPB, TMA7, FKBP5, KRT15, GLYCTK,
ZCRB1, UBE3C, SMAD5, SCEL, SDF4, TTK, NFYA, PCIF1, OXR1, TMEM65, DERA, MCEE, ISCA2, LCMT1, DDAH1, MIB1, PCBD2, OSBPL5, JAK1, CHEK1, RBMS1, INHBA, STARD7, GMDS, TMEM160

Gene list: A375
Link: https://cellmodelpassports.sanger.ac.uk/passports/SIDM00795
